Organism: Homo sapiens
Source: TransmiR v3, literature

Activated microRNAs (1):
- hsa-mir-32: HCT-116, ChIP, Luciferase reporter assay; HCT-116, DNA pull-down assay and mass spectrometry (MS); PMID 33841568, 30881496

Transcription factor: FOXK1 (forkhead box K1)
